Organism: Arabidopsis thaliana
Source: Gene Ontology annotations
Aspect: molecular function
Further genes annotated only to more specific terms: 3326
Evidence codes: IBA biological aspect of ancestor; IEA electronic annotation

Genes annotated directly (2):
- AT2G20830: enables, IEA; IBA
- KDTA: enables, IEA; IBA

Genes annotated directly: enables, IEA (318):
AT1G78940, SERAT2;2, AT2G37050, AT2G17530, AT2G41450, AT5G18910, AT4G33565, TBL21, AT5G16800, AT2G31010, AT2G40120, AT1G03920, AT2G32850, AT1G21770, AT3G10910, AT1G21590, AT2G37580, AT3G46410, AT5G06700, AT5G58950, TBL42, MBD9, AT3G14320, AT4G28830, AT3G48790,
TBL19, SPT1, AT1G73460, AT1G16760, AT1G49210, AT5G39960, RMA2, AT5G11850, SERAT3;2, TBL1, AT4G24480, AT2G31110, MAPKKK21, AT5G45430, AT5G51770, AT1G10095, TBL9, AT1G73450, AT1G61860, AT5G11340, AT4G02630, MAPKKK14, AT1G56720, AT1G52540, AT5G66710,
AT3G19300, DNF, AT4G31230, AT1G18160, TBL32, AT4G36390, AT2G46160, AT1G51310, TBL30, TBL6, AT3G46930, TBL8, UBC37, AT3G18930, AT2G38920, AT1G51850, AT5G12090, TBL31, AT1G77280, AT4G29990, AT3G30280, AT2G20470, AT3G17770, AT3G26040, AT2G32020,
TBL27, AT3G06620, AT1G29730, TBL15, AT3G23310, TBL22, AT4G16970, AT3G01085, AT5G40180, AT3G03940, AT2G25220, AT3G06630, ACAT2, AT3G44850, AT1G74330, AT1G53820, AT5G27790, MAPKKK19, AT3G13690, AT5G27510, AT3G03550, AT3G24715, AT5G03640, PEPKR1, AT4G36080,
AT3G25840, AT1G13350, AT4G32000, TBL18, AT4G22940, AT4G13000, AT3G06640, AT3G46400, AT5G07040, AT5G62710, TBL26, AT5G59660, PMR5, TBL20, AT1G33480, AT1G16270, PK3, TBL35, LpxD1, AT4G08800, AT2G28970, ATL4H, AT2G29000, TBL10, AT3G58640,
AT1G72760, AT5G43420, AT2G19400, AT1G18335, AT3G44610, AT5G35380, ATL9, AT5G39390, AT1G72090, AT5G01950, AT2G40580, AT5G35960, AT5G65530, AT3G46355, TBL12, AT1G57700, AT3G57700, YLS7, AT5G11020, SERAT1;1, AT1G74990, MOL1, TBL33, AT5G67430, AT1G03650,
AT2G17930, RING1, emb1067, AT1G67890, AT1G72220, AT2G35910, AT5G22840, AT4G02010, TBL2, AT3G17750, AT5G44290, AT3G46140, AT5G63940, TBL24, AT1G49220, AT2G41920, AT1G09440, MATR, AT5G57035, AT1G71530, AT5G49780, AT3G59110, AT5G40030, AT1G17540, TBL39,
AT5G63900, ATL5, AT5G47950, AT3G46160, AT2G07020, AT1G55200, KEG, AT1G04700, TBL14, AT4G01330, AT1G04210, AT1G67580, AT1G48430, AT3G22560, AT5G37790, AT4G24015, AT5G56790, TBL41, AT1G51830, AT3G01380, TBL7, AT1G74370, AT3G13670, TBL34, AT5G12000,
AT5G42440, PRT1, ATN1, AT1G51805, AT2G18890, TBL5, AT1G04360, AT5G01880, AT5G49470, AT5G57565, AT1G56145, AT1G30640, MAPKKK16, AT1G74490, AT2G25760, AT3G61550, AT4G10010, MAPKKK13, ESK1, TBL36, AT3G11110, AT3G20200, TBL37, AT4G35500, AT3G58690,
AT2G34290, AT5G56890, AT3G53640, AT3G45920, DEP, AT2G27940, AT3G61020, AT5G26150, AT4G35030, AT4G31170, AT5G01850, AT4G15975, AT3G47580, AT2G31800, TBL45, ATSERAT3;1, AT5G05280, AT1G56120, AT2G42550, AT5G09890, AT4G29450, AT2G44830, AT1G67510, AT3G26700, AT2G40560,
AT5G25930, AT3G29270, AT1G03740, AT1G66460, AT4G33080, TBL4, AT3G46920, AT3G45790, AT3G46420, TBL11, EMB3147, AT3G18773, TBL43, AT1G49100, AT1G76360, AT4G23050, AT5G18190, AT1G53050, AT3G22750, AT2G42640, AT2G41930, AT1G49200, AT4G14780, TBL3, SRPK4,
SERAT2;1, TBL28, AT5G47610, TBL23, AT3G60966, AT1G70250, AT1G33770, AT2G30090, AT5G50180, AT1G51870, AT5G57610, AT2G05060, AT1G49230, AT5G10070, TBL38, AT2G34990, AT4G17245, TBL25, AT1G79620, AT3G46370, AT1G29740, ATL63, AT5G17600, AT2G24370, MAPKKK15,
AT1G70450, rpl2, TBL13, ATMRK1, ATL2, AT1G69330, AT2G32030, AT3G05050, AT4G19110, AT4G14350, TBL16, AT3G09010, AT2G41910, LCB2, AT3G47090, AT5G23600, AT4G18250, AT1G51910

Genes annotated directly: enables, IBA (4):
AT2G25150, AT3G47170, AT3G62160, SDT

GO term: transferase activity
Catalysis of the transfer of a group, e.g. a methyl group, glycosyl group, acyl group, phosphorus-containing, or other groups, from one compound (generally regarded as the donor) to another compound (generally regarded as the acceptor). Transferase is the systematic name for any enzyme of EC class 2.
Identifier: GO:0016740
Parent terms: is a catalytic activity
Child terms with annotated genes: UDP-L-rhamnose synthase activity (3); transferase activity, transferring one-carbon groups (355); transketolase or transaldolase activity (11); acyltransferase activity (1013); glycosyltransferase activity (542); transferase activity, transferring alkyl or aryl (other than methyl) groups (163); transferase activity, transferring nitrogenous groups (63); transferase activity, transferring phosphorus-containing groups (1496); transferase activity, transferring sulphur-containing groups (39); molybdopterin molybdotransferase activity (1); microtubule plus end polymerase activity (1); tRNA 5-taurinomethyluridine synthase activity (1)
